# coffee

Organism: Homo sapiens
Source: Harmonizome dataset GeneRIF Biological Term Annotations
Set type: biological term
Association: gene-biological term associations from literature-supported statements describing functions of genes
Measurement: association by literature curation

Genes (29):
GSTM1, CYP1A2, ERCC2, XRCC3, XRCC1, GOT1, GLA, KRAS, GPT, GSTT1, CYP1A1, CYP1B1, AHR, NRCAM, UGT1A1, ADIPOQ, SHBG, SULT1A1, GSTP1, ADORA2A, ADRA2B, NAT2, COMT, NAT1, NFE2L2,
APOE, GGT1, MT-ND2, GRIN2A
